# Extrapyramidal Rigidity

Organism: Homo sapiens
Source: DisGeNET, curated associations
Class: Sign or Symptom

Associated genes (5):
- CYP2D6 (cytochrome P450 family 2 subfamily D member 6 (gene/pseudogene)): score 0.30; CTD; 1 papers
- GCH1 (GTP cyclohydrolase 1): score 0.30; CTD; 1 papers
- NPY (neuropeptide Y): score 0.30; CTD; 1 papers
- NTS (neurotensin): score 0.30; CTD; 1 papers
- PDE8B (phosphodiesterase 8B): score 0.30; CTD; 1 papers

UMLS: C0277821
